Organism: Caenorhabditis elegans
Source: WormEnrichr library PPI Hubs BioGRID 2018
Set type: interaction partners of the named gene

Genes (12):
- alp-1 (LIM zinc-binding domain-containing protein;PDZ and LIM domain protein Zasp)
- C27H5.2 (TAR DNA-binding protein 43 N-terminal domain-containing protein)
- golg-2 (Golgin subfamily A conserved domain-containing protein)
- hcp-1 (HoloCentric chromosome binding Protein)
- ifa-1 (Intermediate filament protein A;Intermediate filament protein ifa-1)
- ifb-2 (Intermediate filament protein ifb-2)
- mua-6 (Intermediate filament protein ifa-2)
- R06F6.8 (Guanine nucleotide exchange factor subunit R06F6.8)
- rpl-24 (Large ribosomal subunit protein eL24)
- tac-1 (Transforming acid coiled-coil-containing protein 1)
- unc-15 (Paramyosin)
- vet-1 (Very Early Transcript)

Gene list: lin-15B
